Organism: Homo sapiens
Source: Gene Ontology annotations
Aspect: biological process
Evidence codes: IDA direct assay

Genes annotated directly (1):
- ADRB1 (adrenoceptor beta 1): involved in, IDA PMID:11854867

Further genes annotated to more specific terms (1):
- TPM1 (tropomyosin 1)

GO term: positive regulation of heart rate by epinephrine-norepinephrine
The process in which the presence of epinephrine or norepinephrine in the bloodstream activates, maintains or increases the rate of heart contraction.
Identifier: GO:0001996
Synonyms: positive regulation of cardiac contraction rate by epinephrine-norepinephrine; positive regulation of heart contraction rate by adrenaline-noradrenaline; up regulation of heart contraction rate by epinephrine-norepinephrine; up-regulation of heart contraction rate by epinephrine-norepinephrine; upregulation of heart contraction rate by epinephrine-norepinephrine
Parent terms: is a positive regulation of heart rate; part of positive regulation of blood pressure by epinephrine-norepinephrine
Child terms with annotated genes: positive regulation of heart rate by epinephrine (1)
